200 downregulated genes in chorionic villus compared with Decidua (ERX3472341)
Homo sapiens, Enrichr library Enrichr Users Contributed Lists 2020

Set type: gene lists contributed by users
Resource: https://maayanlab.cloud/Enrichr

Genes (201):
ABCC8 ADRA2A ALDH1A1 ALDH1A2 AMBP AOX1 APOA1 APOD AVPR1A B4GALNT3 BRINP2 C1R C1S C2CD4A C2CD4B C3 C4BPA C8B CALB2 CCL21 CCL4 CCL4L1 CCL4L2 CD2 CD244
CD247 CD3E CDHR1 CDHR4 CFH CHIA CHRDL1 CLEC3B CNR1 CNTN3 COMP CP CTSW CWH43 CX3CR1 CXCL13 CXCR3 DCAF12L1 DCAF12L2 DEFB124 DIRAS2 DMKN DMRTA1 DNER DTX1
ENTPD3 EOMES ESR1 FAM110C FASLG FGF10 FGR FHL5 FOXA2 FOXJ1 FXYD2 G0S2 GABRQ GALNT13 GGT1 GGT2P GGT3P GGTLC1 GGTLC2 GGTLC3 GJB1 GLT1D1 GZMA GZMB GZMH
GZMK HABP2 HGD HKDC1 HLA-DRA HNF1B HOXA5 HOXB8 HOXD8 HTR2B IDO1 IGFBP1 IGFBP7 IHH IL1B IRX3 IRX6 ITGAD ITGB7 KCNQ3 KCNS2 KIR2DL1 KIR2DL2 KIR2DL3 KIR2DL4
KIR2DL5A KIR2DL5B KIR2DP1 KIR2DS1 KIR2DS2 KIR2DS3 KIR2DS4 KIR2DS5 KIR3DL1 KIR3DL2 KIR3DL3 KIR3DP1 KIR3DS1 KLF9 KLHL13 KLRB1 KLRC1 KLRC2 KLRC4 LEFTY2 MAL MAOB MEDAG MUC1 MUC13
MYRIP NCAM1 NDP NKG7 NME5 NNMT NTRK1 OBP2A OBP2B OLIG3 OMD PAX2 PCDH20 PCDHB4 PDZK1IP1 PGR PIK3R6 PLPPR4 PRDM1 PRF1 PRL PROK1 PRRX1 PRUNE2 PTGDR
RAI2 RAMP1 RAMP3 RASD1 RASSF10 RORB RPRM RXFP1 SCARA5 SCGB2A1 SCGB2A2 SERPINA3 SFRP4 SFTA2 SH2D1B SHISA3 SHISA6 SIX2 SLC18A2 SLC1A1 SLC34A2 SLC3A1 SLIT1 SLPI SNED1
SOAT2 SPARCL1 SPOCK1 SPTSSB TFF3 TGM3 THBS2 TMEM132C TMEM196 TMEM252 TMTC1 TNFRSF18 TRB TRBC1 TRBC2 TRDC TRPC4 TSPAN1 TSPAN8 TUBA3C TUBA3D UBASH3A UGT1A6 WFDC2 WT1
ZAP70
